clathrin-coated pit
Dictyostelium discoideum, Gene Ontology annotations

A part of the endomembrane system in the form of an invagination of a membrane upon which a clathrin coat forms, and that can be converted by vesicle budding into a clathrin-coated vesicle. Coated pits form on the plasma membrane, where they are involved in receptor-mediated selective transport of many proteins and other macromolecules across the cell membrane, in the trans-Golgi network, and on some endosomes.

Identifier: GO:0005905
Synonyms: coated pit
Parent terms: is a membrane; part of endomembrane system
Child terms with annotated genes: clathrin coat of coated pit (9)
Aspect: cellular component
Evidence codes: IBA biological aspect of ancestor; IDA direct assay; IEA electronic annotation; ISS sequence or structural similarity

Genes annotated directly (14):
- arpC (actin related protein 3): located in, IDA PMID:21401524
- arcE (actin related protein 2/3 complex, 16 kDa subunit): colocalizes with, IDA PMID:21401524
- DDB_G0272811 (WASP-related protein): colocalizes with, IDA PMID:20573979
- DDB_G0283827 (WASP-related protein): colocalizes with, IDA PMID:20573979
- arcD (actin related protein 2/3 complex, 20 kDa subunit): colocalizes with, IDA PMID:21401524
- arpB (actin related protein 2): colocalizes with, IDA PMID:21401524
- clmA (ANTH domain-containing protein): is active in, IBA | located in, IEA
- arcA (actin related protein 2/3 complex, 41 kDa subunit): located in, IDA PMID:21401524
- arcC (actin related protein 2/3 complex, 21 kDa subunit): colocalizes with, IDA PMID:21401524
- DDB_G0274805 (SH3 domain-containing protein): colocalizes with, IDA PMID:21401524
- apm2 (clathrin-adaptor medium chain AP-2): located in, ISS PMID:8996086
- wasA (Wiscott-Aldrich syndrome protein): located in, IDA PMID:21401524
- arcB (actin related protein 2/3 complex, 34 kDa subunit): colocalizes with, IDA PMID:21401524
- epnA (hypothetical protein): located in, IDA PMID:18827012; IEA

Further genes annotated to more specific terms (7):
DDB_G0287325 ap2s1 ap2a1-2 ap2a1-1 ap1b1 chcA clc
